Organism: Xenopus tropicalis
Source: Gene Ontology annotations
Aspect: molecular function
Evidence codes: IBA biological aspect of ancestor

Genes annotated directly (2):
- cuta (cutA divalent cation tolerance homolog): enables, IBA
- nudt16 (nudix hydrolase 16): enables, IBA

GO term: phosphodiesterase decapping endonuclease activity
Catalysis of the removal of the cap from an unmethylated 5'-end capped RNA resulting in the release of the entire cap structure (GpppN) and a 5' monophosphorylated RNA.
Identifier: GO:1990174
Parent terms: is a RNA endonuclease activity producing 5'-phosphomonoesters, hydrolytic mechanism
